Organism: Homo sapiens
Source: Harmonizome dataset HMDB Metabolites of Enzymes
Set type: metabolite
Association: protein-metabolite associations by manual literature curation
Measurement: association by literature curation

Genes (34):
CES1, DGAT1, CEL, P4HB, LPL, DGAT2, CD36, MOGAT1, CPT1B, APOB, MOGAT2, SLC27A1, PNPLA3, PLB1, LIPF, APOA4, PNLIPRP2, APOE, PNPLA4, CPT1A, APOC3, PNLIPRP1, LIPA, LIPC, LIPG,
CPT2, LIPE, MOGAT3, CETP, PNLIP, MTTP, APOA5, MGLL, APOA1

Set: TG(18:3(6Z,9Z,12Z)/20:2n6/22:4(7Z,10Z,13Z,16Z))
Link: http://www.hmdb.ca/metabolites/HMDB53088
